meningoencephalitis
Homo sapiens, Alliance of Genome Resources disease annotations

A central nervous system disease that involves encephalitis which occurs along with meningitis.

Identifier: DOID:10554
Synonyms: Cerebromeningitides; Cerebromeningitis; Encephalomeningitides; Encephalomeningitis; Meningoencephalitides
Parent terms: is a Central Nervous System Infections; is a Central Nervous System Viral Diseases; is a meningitis; is a encephalitis
Evidence codes: IEA electronic annotation

Associated genes (1):
- AIF1 (allograft inflammatory factor 1): marker via orthology, IEA based on Aif1 (Rno)
